Organism: Macaca mulatta
Source: Gene Ontology annotations
Aspect: biological process
Evidence codes: IEA electronic annotation

Genes annotated directly (1):
- SLURP1 (secreted LY6/PLAUR domain containing 1): involved in, IEA

GO term: urokinase plasminogen activator signaling pathway
The series of molecular signals initiated by urokinase plasminogen activator binding to its receptor on the surface of a target cell, and ending with the regulation of a downstream cellular process, e.g. transcription.
Identifier: GO:0038195
Synonyms: uPA signaling pathway
Parent terms: is a cell surface receptor signaling pathway
